Organism: Homo sapiens
Source: ChIP-Atlas target genes
Method: ChIP-seq peaks within 5 kb of the transcription start site, averaged over public experiments; at most 1,000 genes are listed

Genes ranked by mean peak score (38):
- DUX4 (double homeobox 4)
- MTRNR2L2 (MT-RNR2 like 2 (pseudogene))
- MSH3 (mutS homolog 3)
- DHFR (dihydrofolate reductase)
- MTRNR2L1 (MT-RNR2 like 1 (pseudogene))
- MTRNR2L8 (MT-RNR2 like 8 (pseudogene))
- MAMDC2 (MAM domain containing 2)
- RGPD2 (RANBP2 like and GRIP domain containing 2)
- RGPD1 (RANBP2 like and GRIP domain containing 1)
- SPAAR (small regulatory polypeptide of amino acid response)
- MTRNR2L9 (MT-RNR2 like 9 (pseudogene))
- GTPBP6 (GTP binding protein 6)
- HOXA9 (homeobox A9)
- FRG2 (FSHD region gene 2)
- EMILIN2 (elastin microfibril interfacer 2)
- MTRNR2L10 (MT-RNR2 like 10 (pseudogene))
- FRG2C (FSHD region gene 2 family member C)
- SRSF5 (serine and arginine rich splicing factor 5)
- COL23A1 (collagen type XXIII alpha 1 chain)
- MTRNR2L6 (MT-RNR2 like 6 (pseudogene))
- LGR6 (leucine rich repeat containing G protein-coupled receptor 6)
- RPF2 (ribosome production factor 2 homolog)
- LINGO1 (leucine rich repeat and Ig domain containing 1)
- PHOSPHO1 (phosphoethanolamine/phosphocholine phosphatase 1)
- NGB (neuroglobin)
- USP17L22 (ubiquitin specific peptidase 17 like family member 22)
- USP17L20 (ubiquitin specific peptidase 17 like family member 20)
- C1orf198 (chromosome 1 open reading frame 198)
- STIP1 (stress induced phosphoprotein 1)
- ESCO2 (establishment of sister chromatid cohesion N-acetyltransferase 2)
- CCZ1B (CCZ1B vacuolar protein trafficking and biogenesis associated)
- LMO2 (LIM domain only 2)
- IFNAR1 (interferon alpha and beta receptor subunit 1)
- LZTR1 (leucine zipper like post translational regulator 1)
- PPIL2 (peptidylprolyl isomerase like 2)
- CCDC200 (coiled-coil domain containing 200)
- NCDN (neurochondrin)
- KIAA0319L (KIAA0319 like)

Factor: NUP98 (nucleoporin 98 and 96 precursor)
